protein-tRNA adaptor activity
Gallus gallus, Gene Ontology annotations

The binding activity of a protein that brings together another protein and a tRNA, permitting those molecules to function in a coordinated way.

Identifier: GO:0180014
Parent terms: is a protein-RNA adaptor activity
Aspect: molecular function
Evidence codes: IBA biological aspect of ancestor

Genes annotated directly (1):
- THUMPD1 (THUMP domain containing 1): enables, IBA
